H3K27me3 cerebellum mm9
Mus musculus, Enrichr library ENCODE Histone Modifications 2015

Set type: genes marked by a histone modification in a cell type, from ChIP-seq
Resource: http://genome.ucsc.edu/ENCODE/downloads.html

Genes (1485):
0610031O16Rik, 1110032F04Rik, 1600029O15Rik, 1700001O22Rik, 1700022H16Rik, 1700039E22Rik, 1700051A21Rik, 1700085C21Rik, 1700092C10Rik, 1810019D21Rik, 2210039B01Rik, 2610016A17Rik, 2810405F15Rik, 2810459M11Rik, 2900092D14Rik, 3110039M20Rik, 3110082J24Rik, 4930426D05Rik, 4930438E09Rik, 4930447C04Rik, 4930487H11Rik, 4930524O05Rik, 4930556M19Rik, 4931419H13Rik, 4932441J04Rik,
4933407E24Rik, 4933439K11Rik, 5730488B01Rik, 5930403L14Rik, 8430422H06Rik, 9130024F11Rik, 9130227L01Rik, 9330179D12Rik, 9530036O11Rik, 9530059O14Rik, A4galt, Loricrin, Acaa1b, Acp7, Acsf2, Acss3, Actrt2, Acvrl1, Adam12, Adam33, Adamts14, Adamts20, Adamts8, Adap2, Adcy2,
Adcy7, Adcyap1, Adgra3, Adgrb1, Adgrd1, Adora2a, Adora2b, Adra1a, Adra1b, Adra1d, Adra2a, Adra2b, Adrb1, Afmid, Agpat2, Ahnak, AI314831, AI606473, AI661453, Aif1l, AIM1, Ajap1, Ajuba, Aldh1a2, Aldh1a3,
Aldh1b1, Alk, Alkal2, Alox12, Alox12e, Alox15, Alox5, Alx1, Alx3, Alx4, Amigo2, Angpt2, Ankrd27, Ankrd33b, Ankrd60, Ankrd63, Ano1, Ano2, Antxr1, Anxa2, Aoc2, Aox4, Ap1b1, Aqp5, Ar,
Arhgap27, Arhgap31, Arhgap42, Arhgap8, Arhgef16, Arhgef17, Arhgef5, Arid3c, Dok1, Arx, Asap1, Asb4, Bnc1, Aspg, Atf3, Atf7ip2, Atoh1, Atp12a, Atp13a4, Atp2a3, Atp2c2, Atrnl1, AU022754, Avp, AW551984,
Axl, B130024G19Rik, B230312C02Rik, B230323A14Rik, B3gnt2, B3gnt3, B3gnt5, B4galnt2, B4galnt3, Baiap2l1, Baiap3, Barx1, Barx2, Basp1, Batf3, BB283400, BC030476, BC030500, BC061194, Bcam, Bcan, Bche, Bcl11a, Bcl11b, Bcl3,
Bean1, Begain, Bend4, Bend5, Bend7, Bhlhe23, Bicc1, Bik, Blnk, Bmp2, Bmp3, Bmp4, Bmp6, Bmp7, Bmp8a, Bmper, Bnc2, Bsx, C130021I20Rik, C130074G19Rik, C1ql1, C1ql2, C1ql3, C1ql4, C1qtnf3,
Cabp7, Cachd1, Cacna1g, Cacna1h, Cacng4, Camk2g, Card10, Cartpt, Casz1, Catsperz, Cavin1, Cblc, Cbr3, Cbs, Cbx8, Ccbe1, Ccdc102a, Ccdc125, Ccdc180, Ccdc202, Ccer2, Ccn1, Ccn2, Ccna1, Ccnd1,
Ccnd2, Ccno, Ccr7, Cd109, Cd24a, Cd302, Cd3e, Cd82, Cdc14b, Cdc42ep1, Cdc42ep4, Cdc50b, Cdh1, Cdh11, Cdh13, Cdh3, Cdh6, Cdhr1, Cdkn1c, Cdkn2a, Cdkn2b, Cdx1, Cdx2, Cebpa, Cebpd,
Celf4, Celrr, Celsr1, Cerox1, Chat, Chchd7, Chn1, Chodl, Chrdl2, Chrm4, Chst8, Cilp2, Cimip3, Clcf1, Cldn1, Cldn4, Cldn7, Clic5, Clic6, Clmb, Clmn, Cnga3, Cnih3, Cobll1, Coch,
Col12a1, Col13a1, Col23a1, Col25a1, Col26a1, Col27a1, Col2a1, Col5a1, Col8a2, Colgalt2, Comp, Corin, Cpeb1, Cpm, Cpne2, Cpne4, Cpne5, Cpne7, Cpt1a, Crabp2, Crh, Crip1, Crispld2, Crlf1, Crnde,
Crtac1, Ctdsp1, Ctsh, Cutal, Cwh43, Cxcl12, Cxcr4, Cybrd1, Cyp1b1, Cyp24a1, Cyp26a1, Cyp27a1, Cyp3a13, Cys1, D030056L22Rik, D230030E09Rik, D430036J16Rik, D730050B12Rik, D930020B18Rik, D930032P07Rik, Dact2, Dbn1, Dbx1, Dbx2, Dchs1,
Dclk3, Ddit4l, Ddn, Ddx43, Degs2, Dhh, Dhrs3, Dkk1, Dlgap2, Dlx1, Dlx1as, Dlx2, Dlx3, Dlx4, Dlx4os, Dlx5, Dlx6, Dlx6os1, Dlx6os2, Dmbx1, Dmrt1, Dmrt2, Dmrt3, Dmrta1, Dmrta2,
Dnaaf6, Dnajc22, Doc2b, Dock1, Dock5, Dok7, Dpp4, Dpyd, Drd1, Drd2, Drd4, Drgx, Dsp, Duox1, Duox2, Duoxa1, Duoxa2, Dusp4, Dyrk2, Dysf, E030030I06Rik, E130006D01Rik, E2f8, Ebf2, Ebf4,
Ecel1, Edn1, Efna3, Egln3, Egr3, Egr4, Eif4ebp1, Elavl2, Elfn1, Elfn2, Elovl3, Emilin2, Emp2, Emx1, Emx2, Emx2os, En1, Enc1, Entpd3, Entrep2, Epas1, Nbl1, Epcam, Epha1, Epha10,
Epha4, Epha5, Epop, Eps15, Epo, Erbb2, Erbb3, Erbin, Erich2, Espn, Esrp1, Esrp2, Esrrg, Esx1, Esyt3, Etv2, Eva1b, Evc, Evc2, Evx1, Evx1os, Evx2, Eya1, F2r, F2rl1,
F2rl2, F730035M05Rik, F930015N05Rik, Fam110c, Fam110d, Fam114a1, Fam131c, Fam135a, Fam163a, Fam181a, Fam187b, Fam20a, Fam241b, Fam24b, Fam89a, Fas, Fbln1, Fbln2, Fbln5, Fbn1, Fbn2, Fbxl7, Fchsd2, Fendrr, Ferd3l,
Fermt1, Fev, Fezf1, Fezf2, Fgf10, Fgf11, Fgf15, Fgf16, Fgf17, Fgf18, Fgf2, Fgf20, Fgf3, Fgf4, Fgf5, Fgf8, Fgfr2, Fgfr3, Fgfrl1, Fhl3, Fibcd1, Fign, Fignl2, Fli1, Flt1,
Fnbp1l, Fndc3b, Fndc3c1, Foxa1, Foxa2, Foxa3, Foxb1, Foxb2, Foxc1, Foxc2, Foxd1, Foxd2, Foxd2os, Foxd3, Foxd4, Foxe1, Foxe3, Foxf1, Foxg1, Foxi2, Foxi3, Foxl1, Foxl2, Foxl2os, Foxl3,
Foxn4, Foxp2, Foxp4, Foxq1, Fras1, Frem3, Frmd4a, Fscn1, Fst, Fstl4, Fxyd5, Fzd10, Fzd10os, Fzd5, Fzd6, G630025P09Rik, G630055G22Rik, Gabra5, Gad1, Gad1os, Gad2, Galnt14, Galnt3, Galnt6, Galntl6,
Garem2, Gas1, Gata2, Gata3, Gata3os, Gata3un, Gata4, Gata5, Gata5os, Gata6, Gbx1, Gbx2, Gcgr, Gch1, Gcnt4, Gdf10, Gdf5, Gdf6, Gdf7, Gdnf, Gfi1, Gfra1, Gfra3, Ggta1, Ghsr,
Gipc3, Gja1, Gja3, Gjb2, Gjb3, Gjc1, Gldc, Gli1, Gli2, Glipr2, Glis1, Glis3, Glp1r, Glra1, Gm11837, Gm14204, Gm16063, Gm16551, Gm20554, Gm20556, Gm266, Gm53, Gm5468, Gm6116, Gm9376,
Gm9767, Gmeb1, Gnb4, Gng13, Gng5, Gpnmb, Gpr101, Gpr139, Gpr37, Gpr50, Gpr88, Grb10, Grhl2, Grhl3, Grid1, Grik3, Grik4, Grin3a, Grip1, Grm5, Grm6, Grm8, Grtp1, Grwd1, Gsc,
Gsc2, Gsn, Gsx1, Gsx2, H2-Ab1, H2-M5, H2-T3, H2-T5, H3f3a, Hand1, Hand2, Hapln3, Has2, Hck, Hcn4, Hcrtr1, Hdgfl3, Heatr9, Hebp2, Helt, Hes1, Hes2, Hes3, Hhex, Hipk3,
Hk2, Hlx, Hmcn1, Hmga2, Hmx1, Hmx2, Hmx3, Hnf1b, Homer3, Hotair, Hoxa1, Hoxa10, Hoxa11, Hoxa11os, Hoxa13, Hoxa2, Hoxa3, Hoxa4, Hoxa5, Hoxa6, Hoxa7, Hoxa9, Hoxaas3, Hoxb13, Hoxb2,
Hoxb3, Hoxb4, Hoxb5, Hoxb6, Hoxb7, Hoxb8, Hoxb9, Hoxc10, Hoxc11, Hoxc12, Hoxc13, Hoxc4, Hoxc5, Hoxc6, Hoxc8, Hoxc9, Hoxd1, Hoxd10, Hoxd11, Hoxd12, Hoxd13, Hoxd3, Hoxd3os1, Hoxd4, Hoxd8,
Hoxd9, Hpse, Hpse2, Hrh1, Hrh3, Hrk, Hs3st3a1, Hs3st3b1, Hs3st4, Hs3st6, Hspb1, Htatip2, Htr1b, Htr1d, Htr1f, Htr6, Htr7, Htra4, Hunk, Icam4, Icam5, Ier5l, Ifit1, Ifit1bl2, Ifnlr1,
Igdcc3, Igdcc4, Igf2, Igf2bp1, Igf2bp2, Igf2bp3, Igf2os, Igfbp2, Igfbp4, Igfbp6, Igfbpl1, Ihh, Ikzf1, Ikzf3, Il11, Il15ra, Il17ra, Il17rd, Il1rl2, Il20ra, Inava, Inhbb, Insm1, Insm2, Insrr,
Irak3, Irf1, Irf4, Irf5, Irx1, Irx2, Irx3, Irx5, Irx6, Isl1, Isl2, Itga11, Itga2, Itga5, Itga9, Itgb4, Itgb5, Itih1, Itpka, Itpripl2, Izumo1, Jag1, Jam2, Jcad, Kank4,
Kbtbd13, Kcna7, Kcnc2, Kcnf1, Kcng3, Kcng4, Kcnh3, Kcnh5, Elk3, Kcnj2, Kcnj4, Kcnj5, Kcnj8, Kcnk13, Kcnk15, Kcnk2, Kcnma1, Kcnq1, Kcnq4, Kcnq5, Kcp, Kctd16, Kdf1, Kdr, Khdrbs3,
Kif26a, Kirrel2, Kitl, Kl, Klf14, Klf2, Klf4, Klf5, Klhl14, Klk8, Mafa, Klrg2, Krt19, Krt83, Lad1, Lbx1, Lbx2, Lcn6, Lef1, Lepr, Lfng, Lgals3, Lgr6, Lhb, Lhfpl2,
Lhx2, Lhx4, Lhx5, Lhx6, Lhx8, Lhx9, Lin28b, Lipg, Tbx1, Lmo7, Lmx1a, Lmx1b, LOC666331, Loxl1, Loxl2, Loxl3, Lpl, Lrcol1, Lrig3, Lrp2, Lrrc10b, Lrrc8c, Lrrk1, Lsr, Ltb,
Ltbp1, Ltbp4, Ly75, Lypd1, Lypd6b, Mab21l2, Maff, Magi3, Mal, Maml2, Map3k15, Map3k7cl, Ebf3, Marcksl1, Marveld3, Mast4, Matn4, Mc3r, Mcidas, Mcoln3, Mcub, Mdfi, Mdfic, Mecom, Megf10,
Megf6, Meioc, Meis2, Mertk, Mesp1, Met, Mfsd2a, Mgarp, Miat, Mir100hg, Mir10a, Mir10b, Mir125b-1, Mir137, Mir1900, MIR193, Mir196a-1, Mir196a-2, Mir196b, Mir1a-1hg, Mir203, Mir219a-2, Mir26b, Mir375, Mir483,
Mir503hg, Mir574, Mir615, Mir703, Mir763, Mira, Mixl1, Mki67, Mkx, Mme, Mmp14, Mmp25, Mn1, Mnx1, Mob3b, Mogat2, Moxd1, Mplkip, Mpped1, Mpzl2, Mrap2, Mroh5, Msx1, Msx1os, Msx2,
Mt2, Mtus1, Mycl, Mycn, Myef2l, Myo16, Myo1e, Myo5b, Myrf, Nags, Nav1, Nccrp1, Ndnf, Ndrg1, Nefh, Nek7, Nell1, Nes, Neto1, Neurog1, Neurog2, Nfatc1, Nfatc4, Nfe2l2, Nfe2l3,
Ngf, Ngfr, Niban1, Nid2, Nipal1, Nkd2, Nkx1-2, Nkx2-1, Nkx2-2, Nkx2-2os, Nkx2-3, Nkx2-4, Nkx2-5, Nkx2-6, Nkx2-9, Nkx3-1, Nkx3-2, Nkx6-1, Nkx6-2, Nodal, Nog, Myc, Notch1, Notch3, Notum,
Npas1, Npas3, Npffr1, Nphs1os, Nphs2, Npr1, Npr3, Nptx2, Npw, Npy, Nr2e1, Nr2f2, Nr5a1, Nr6a1, Nrarp, Nrg1, Nrk, Nrtn, Ntf5, Ntn1, Ntng1, Ntrk1, Ntsr1, Nup62cl, Nwd2,
Nxph1, Oaf, Oasl2, Olfm2, Olig1, Olig2, Onecut1, Onecut2, Onecut3, Oprd1, Id3, Or2t46, Osbpl5, Osmr, Osr1, Osr2, Otop1, Otp, Otx1, Otx2, Otx2os1, Ovol1, Ovol2, Oxct2b, P3h2,
P4ha2, P4ha3, Pabpc4l, Pantr1, Pard3b, Pax1, Pax1dt, Pax2, Pax3, Pax5, Pax7, Pax9, Pcdh17, Pcdh7, Pcdh8, Pcdhb22, Pcdhga2, Pced1b, Pcsk5, Pcsk6, Pcsk9, Pde2a, Pde5a, Pde8a, Pdgfa,
Pdgfra, Pdx1, Pdzrn4, Pear1, Penk, Pfdn4, Pgcka1, Pglyrp2, Pgm5, Phactr2, Phf19, Phlda2, Phldb3, Phox2a, Phox2b, Piezo1, Piezo2, Pik3cg, Pik3r5, Pitx1, Pitx2, Pitx3, Pkdcc, Plag1, Plbd1,
Plcb3, Plcg2, Plekha2, Plekhh2, Pllp, Plut, Ccn3, Pm20d1, Pmaip1, Pmepa1, Pnoc, Podxl, Rbp4, Pon2, Popdc1, Pou2f3, Pou3f1, Pou3f2, Pou3f3, Pou4f1, Pou4f2, Pou4f3, Ppara, Ppfibp1, Ppm1e,
Ppp1r16b, Ppp1r36, Ppp1r3g, Prdm1, Prdm12, Prdm13, Prdm14, Prdm16, Prdm6, Prima1, Prkcq, Prkd3, Prkg1, Prkg2, Rax, Prlr, Prob1, Prok2, Prr5, Prrx1, Prrx2, Prss16, Prss36, Prss50, Prtg,
Ptf1a, Ptgis, Ptgr1, Ptgs1, Pthlh, Ptk2b, Ptpn13, Ptpn14, Ptpn5, Ptprm, Ptpro, Pvalb, Pxdc1, Pmp22, Tns1, Pygl, Pyy, Rab20, Rab34, Raet1a, Rai14, Ramp2, Rarres1, Rasl10a, Rassf10,
Rassf3, Rbm20, Rbm46, Rbm46os, Rbm47, Rbmxl2, Rbp1, Rbpjl, Rbpms, Rbpms2, Rcn3, Relt, Rem1, Rest, Rflna, Rflnb, Rftn1, Rftn2, Rfx4, Rfx6, Rgs12, Rgs22, Rgs6, Rgs9bp, Rhbdl3,
Rhoc, Ribc2, Rimklb, Rims2, Rin3, Ripk4, Ripply3, Rn45s, Rnf17, Rnf182, Rnf220, Robo3, Ropn1, Rprml, Rrad, Rreb1, Rspo1, Rspo4, Rtkn, Rtn4rl2, Rufy4, Runx2, Rxrg, S100a3, S1pr1,
S1pr2, S1pr3, Sack1g, Sall1, Sall2, Sall3, Sall4, Samd5, Sash1, Satb1, Satb2, Scarf2, Scml4, Scn3a, Scn4b, Scn5a, Scnn1b, Sctr, Scube1, Scube2, Scube3, Sdk2, Tdh, Sema5b, Septin9,
Serpine2, Sertm1, Sfi1, Sfmbt2, Sfrp1, Sfrp2, Sp5, Sh3pxd2a, Shb, She, Shh, Shisa3, Shisa6, Shisa7, Shisa9, Shisal1, Shox2, Shroom3, Sim1, Sim2, Six1, Six2, Six3, Six3os1, Six4,
Six5, Six6, Skap2, Skor1, Skor2, Slc12a4, Slc12a7, Slc13a5, Slc16a12, Slc18a2, Slc18a3, Slc22a3, Slc24a4, Slc25a21, Slc25a48, Slc26a4, Slc2a10, Slc30a2, Slc30a3, Slc32a1, Slc35d3, Slc38a3, Slc38a4, Slc39a8, Slc43a1,
Slc43a3, Slc44a3, Slc45a3, Slc46a2, Slc47a2, Slc52a3, Slc66a3, Slc6a1, Slc6a2, Slc6a20a, Slc6a3, Slc6a4, Slc6a5, Slc7a10, Slc7a11, Slc7a2, Slc9a3, Slfn5, Slit1, Slit2, Slitrk3, Smad6, Smagp, Smc1b, Smim43,
Smoc2, Smok2b, Smo, Sntb1, Sntg1, Sntg2, Socs1, Sorcs1, Sorcs2, Sorcs3, Sox10, Sox11, Sox13, Sox14, Sox17, Sox18, Sox1ot, Sox2, Sox21, Sox3, Sox6, Sox7, Sox8, Sox9, Sp7,
Sp8, Sp9, Spata1, Spata18, Spats2l, Sphk1, Spint1, Spsb4, Srd5a2, Srgap1, Srpx, Sstr4, Sstr5, St14, St6galnac2, St8sia2, Stac, Stac2, Stard8, Stbd1, Stc1, Steap1, Stk32b, Stk33, Stra6l,
Stum, Sugct, Sulf1, Sulf2, Susd5, Syde2, Syk, Sympk, Syne3, Sypl2, Syt10, Syt6, T, Tac1, Tacr2, Tafa2, Tafa4, Tagln2, Tal1, Tbr1, Tbx15, Tbx18, Tbx2, Tbx20, Tbx21,
Tbx3, Tbx3os2, Tbx4, Tbx5, Tc2n, Tcea3, Tcerg1l, Tcf15, Tcf21, Tcf7, Tcf7l1, Tcf7l2, Tcfl5, Tchh, Tcp11, Tdrd5, Tdrd6, Tead2, Tead3, Tenm4, Tent5a, Terc, Tfap2a, Tfap2b, Tfap2c,
Tfap2d, Tfap2e, Tgfb1, Tgfbi, Tgfbr1, Tgif1, Tgif2, Thbs1, Them7, Thsd1, Tifa, Tjp1, Tk1, Tlr5, Tlx1, Tlx2, Tlx3, Tm6sf1, Tmc6, Tmc8, Tmcc3, Tmeff1, Tmem114, Tmem132b, Tmem132c,
Tmem171, Tmem200a, Tmem200b, Tmem200c, Tmem221, Tmem255b, Tmem37, Tmem45b, Tmem91, Tmprss2, Tnc, Tnfrsf1a, Tnfsf11, Tnxb, Tomm34, Tox3, Tpbg, Tpbgl, Tpm2, Trabd2b, Trank1, Trh, Trib2, Tril, Trim14,
Trim36, Trim47, Trim71, Trpc3, Trpc6, Trpv4, Tshz1, Tspan2, Tspan2os, Tspo, Ttc22, Ttll8, Tuba1c, Tubb6, Tulp1, Twist1, Twist2, Ucn, Ucp2, Ugt1a1, Ugt8a, Usp4, Usp44, Utf1, Vangl1,
Vash2, Vax1, Vax2, Vax2os, Vcam1, Vcan, Vdr, Vgll2, Vill, Vim, Vps37d, Vrtn, Vsir, Vstm2l, Vstm4, Vsx1, Vsx2, Vwa2, Vwc2, Wdr86, Wfdc2, Whrn, Wipf1, Wnk4, Wnt1,
Wnt10b, Wnt16, Wnt2, Wnt2b, Wnt3, Wnt3a, Wnt4, Wnt5a, Wnt5b, Wnt6, Wnt7b, Wnt8b, Wnt9a, Wnt9b, Wsb2, Wt1, Wtap, Wwtr1, Xlr, Xylt1, Yap1, Zbtb42, Zbtb7c, Zc2hc1c, Zcchc24,
Zdbf2, Zeb2, Zeb2os, Zfhx3, Zfp36l2, Zfp488, Zfp503, Zfp618, Zfta, Zyg11a
